Phenotype: absent inner ear
Species: Xenopus laevis
Database: Xenbase phenotype annotations
Description: Absence of inner ear.
Identifier: XPO:0103297
Synonyms: missing inner ear

Genes whose perturbation gives this phenotype (2):
- atp6v0c.S (ATPase, H+ transporting, lysosomal 16kDa, V0 subunit c S homeolog): mRNA injection PMID:21761475
- atp6v0c.L (ATPase, H+ transporting, lysosomal 16kDa, V0 subunit c L homeolog): mRNA injection PMID:21761475
